# PMC5811220-NIHMS939330-supplement-Supplemental Table 4.xlsx-mTOR Repressed AA mRNAs txt-mTOR-repressed mRNAs With Functions In AA Metabolism And Transport MSIGDB M11769 M19056 M456 TEAD1

Organism: Homo sapiens
Source: Enrichr library Rummagene transcription factors
Set type: gene sets mined from supplementary tables of open-access papers
Resource: https://rummagene.com/

Genes (82):
- PYCR1 (pyrroline-5-carboxylate reductase 1)
- SLC38A2 (solute carrier family 38 member 2)
- HDGF (heparin binding growth factor)
- HERPUD1 (homocysteine inducible ER protein with ubiquitin like domain 1)
- TLN1 (talin 1)
- PDIA3 (protein disulfide isomerase family A member 3)
- CALR (calreticulin)
- BCAT1 (branched chain amino acid transaminase 1)
- SLC3A2 (solute carrier family 3 member 2)
- CREB3L2 (cAMP responsive element binding protein 3 like 2)
- DDRGK1 (DDRGK domain containing 1)
- HSP90B2P (heat shock protein 90 beta family member 2, pseudogene)
- DNAJC3 (DnaJ heat shock protein family (Hsp40) member C3)
- STT3B (STT3 oligosaccharyltransferase complex catalytic subunit B)
- SELENOK (selenoprotein K)
- PDIA6 (protein disulfide isomerase family A member 6)
- SLC1A5 (solute carrier family 1 member 5)
- DDX11L8 (DEAD/H-box helicase 11 like 8 (pseudogene))
- STUB1 (STIP1 homology and U-box containing protein 1)
- HSPA5 (heat shock protein family A (Hsp70) member 5)
- TMX4 (thioredoxin related transmembrane protein 4)
- EDEM1 (ER degradation enhancing alpha-mannosidase like protein 1)
- BBC3 (BCL2 binding component 3)
- CCDC47 (coiled-coil domain containing 47)
- DNAJB9 (DnaJ heat shock protein family (Hsp40) member B9)
- VCP (valosin containing protein)
- TARS1 (threonyl-tRNA synthetase 1)
- PDIA5 (protein disulfide isomerase family A member 5)
- EIF2AK3 (eukaryotic translation initiation factor 2 alpha kinase 3)
- GFPT1 (glutamine--fructose-6-phosphate transaminase 1)
- XBP1 (X-box binding protein 1)
- DDX11 (DEAD/H-box helicase 11)
- DDX12P (DEAD/H-box helicase 12, pseudogene)
- SEC63 (SEC63 protein translocation regulator)
- YARS1 (tyrosyl-tRNA synthetase 1)
- JUN (Jun proto-oncogene, AP-1 transcription factor subunit)
- HSP90B1 (heat shock protein 90 beta family member 1)
- SDF2L1 (stromal cell derived factor 2 like 1)
- WFS1 (wolframin ER transmembrane glycoprotein)
- PREB (prolactin regulatory element binding)
- CARS1 (cysteinyl-tRNA synthetase 1)
- AARS1 (alanyl-tRNA synthetase 1)
- SLC1A3 (solute carrier family 1 member 3)
- OS9 (OS9 endoplasmic reticulum lectin)
- HYOU1 (hypoxia up-regulated 1)
- USP19 (ubiquitin specific peptidase 19)
- TRIB3 (tribbles pseudokinase 3)
- UBE2J2 (ubiquitin conjugating enzyme E2 J2)
- DNAJB11 (DnaJ heat shock protein family (Hsp40) member B11)
- SLC7A11 (solute carrier family 7 member 11)
- ASNS (asparagine synthetase (glutamine-hydrolyzing))
- TSPYL2 (TSPY like 2)
- SLC7A1 (solute carrier family 7 member 1)
- SSR1 (signal sequence receptor subunit 1)
- SEC61B (SEC61 translocon subunit beta)
- GOSR2 (golgi SNAP receptor complex member 2)
- DDIT3 (DNA damage inducible transcript 3)
- GPT2 (glutamic--pyruvic transaminase 2)
- ALDH1L2 (aldehyde dehydrogenase 1 family member L2)
- PSMC3 (proteasome 26S subunit, ATPase 3)
- WIPI1 (WD repeat domain, phosphoinositide interacting 1)
- PPP1R15A (protein phosphatase 1 regulatory subunit 15A)
- SLC7A5 (solute carrier family 7 member 5)
- DCTN1 (dynactin subunit 1)
- UBXN4 (UBX domain protein 4)
- PSAT1 (phosphoserine aminotransferase 1)
- ATF4 (activating transcription factor 4)
- P4HB (prolyl 4-hydroxylase subunit beta)
- SLC1A4 (solute carrier family 1 member 4)
- SHC1 (SHC adaptor protein 1)
- AIFM1 (apoptosis inducing factor mitochondria associated 1)
- PSMC5 (proteasome 26S subunit, ATPase 5)
- LMNA (lamin A/C)
- SEC62 (SEC62 preprotein translocation factor)
- NARS1 (asparaginyl-tRNA synthetase 1)
- SEL1L (SEL1L adaptor subunit of SYVN1 ubiquitin ligase)
- ERLEC1 (endoplasmic reticulum lectin 1)
- CTH (cystathionine gamma-lyase)
- PDIA4 (protein disulfide isomerase family A member 4)
- SEPHS2 (selenophosphate synthetase 2)
- PHGDH (phosphoglycerate dehydrogenase)
- SEC61G (SEC61 translocon subunit gamma)

Study: PMC5811220
